# G protein-coupled glutamate receptor binding

Organism: Homo sapiens
Source: Harmonizome dataset GO Molecular Function Annotations 2023
Set type: molecular function
Association: gene-molecular function associations from curated gene annotations
Measurement: association by literature curation

Interacting selectively and non-covalently with a G-protein coupled glutamate receptor (a metabotropic glutamate receptor). (Gene Ontology, GO_0035256)

Genes (8):
PRNP FYN HOMER2 NECAB2 NHERF1 HOMER3 NHERF2 HOMER1

Link: http://amigo.geneontology.org/amigo/term/GO:0035256
